# GO0032757 positive regulation of interleukin 8 production

Organism: Mus musculus
Source: miEAA, miRWalk GO mature

microRNAs (8):
- mmu-let-7e
- mmu-let-7e-5p
- mmu-miR-122-5p
- mmu-miR-124-3p
- mmu-miR-134-5p
- mmu-miR-155-5p
- mmu-miR-34b-5p
- mmu-miR-425-5p
